Organism: Homo sapiens
Source: Enrichr library CellMarker 2024
Set type: marker genes of a cell type
Resource: http://bio-bigdata.hrbmu.edu.cn/CellMarker/

Genes (46):
CCL3 CCL4 CCL5 CD160 CD247 CD38 CD3D CD3E CD3G CD52 CD69 CD7 CHST2 CX3CR1 CXCR6 CXXC5 FCER1G FCGR3A FCGR3B FOS GNLY GZMB IL18RAP IL2RA IL2RB
ITGA1 ITGA5 KIR2DL1 KLRB1 KLRC1 KLRC2 KLRD1 KLRF1 KLRK1 NCAM1 NCOR2 NCR3 NKG7 PRSS23 PTPRC SELL SPON2 TBX21 TYROBP ZBTB16 ZFP36

Gene list: Natural Killer Cell Peripheral Blood Human
